# Enteropathy-Associated T-Cell Lymphoma

Organism: Homo sapiens
Source: Harmonizome dataset DisGeNET Gene-Disease Associations
Set type: disease
Association: gene-disease associations curated from genetic association studies
Measurement: genetic association by data aggregation from genome-wide association and other genetic association studies

Genes (36):
- GUCY2D (guanylate cyclase 2D, retinal)
- ISCU (iron-sulfur cluster assembly enzyme)
- SOAT1 (sterol O-acyltransferase 1)
- RTEL1 (regulator of telomere elongation helicase 1)
- CD19 (CD19 molecule)
- TNFRSF8 (TNF receptor superfamily member 8)
- MYO9B (myosin IXB)
- SETD2 (SET domain containing 2, histone lysine methyltransferase)
- TET2 (tet methylcytosine dioxygenase 2)
- TIA1 (TIA1 cytotoxic granule associated RNA binding protein)
- NCAM1 (neural cell adhesion molecule 1)
- ABL1 (ABL proto-oncogene 1, non-receptor tyrosine kinase)
- ITGAE (integrin subunit alpha E)
- HLA-DQB1 (major histocompatibility complex, class II, DQ beta 1)
- MYC (MYC proto-oncogene, bHLH transcription factor)
- BRS3 (bombesin receptor subtype 3)
- STAT5B (signal transducer and activator of transcription 5B)
- ADRA1A (adrenoceptor alpha 1A)
- NOS2 (nitric oxide synthase 2)
- ADRA2B (adrenoceptor alpha 2B)
- GZMB (granzyme B)
- EDNRA (endothelin receptor type A)
- NCR1 (natural cytotoxicity triggering receptor 1)
- TP53 (tumor protein p53)
- CXCR6 (C-X-C motif chemokine receptor 6)
- SSTR4 (somatostatin receptor 4)
- CLEC10A (C-type lectin domain containing 10A)
- GPR42 (G protein-coupled receptor 42)
- ZAP70 (zeta chain of T cell receptor associated protein kinase 70)
- CDKN2A (cyclin dependent kinase inhibitor 2A)
- NOS1 (nitric oxide synthase 1)
- NOTCH1 (notch receptor 1)
- LPAR2 (lysophosphatidic acid receptor 2)
- HLA-DRB1 (major histocompatibility complex, class II, DR beta 1)
- MATK (megakaryocyte-associated tyrosine kinase)
- ACKR3 (atypical chemokine receptor 3)

Link: https://www.disgenet.org/browser/0/1/0/C0456889
